# REG1A

Organism: Homo sapiens
Source: miEAA, NPInter mature

microRNAs (8):
- hsa-miR-367-3p
- hsa-miR-1234-3p
- hsa-miR-3128
- hsa-miR-4276
- hsa-miR-298
- hsa-miR-661
- hsa-miR-4316
- hsa-miR-1227-3p
